# lethality during fetal growth through weaning

Organism: Mus musculus
Source: Mouse Genome Informatics, Mammalian Phenotype annotations of single-gene genotypes
Further genes annotated only to more specific terms: 2236

death anytime between the completion of organogenesis and weaning age (Mus: E14 to approximately 3 weeks of age)

Genes whose perturbation gives this phenotype (1):
- Lztr1 (leucine-zipper-like transcriptional regulator, 1): Lztr1<tm1a(EUCOMM)Wtsi>/Lztr1<tm1a(EUCOMM)Wtsi> PMID:30442762

Identifier: MP:0010832
Synonyms: lethality during foetal growth through weaning
Parent terms: is a preweaning lethality
Child terms with annotated genes: perinatal lethality (1216); postnatal lethality (1167); lethality throughout fetal growth and development (445); lethality during fetal growth through weaning, complete penetrance (1342); lethality during fetal growth through weaning, incomplete penetrance (1182)
